Disease: methylmalonic acidemia
Species: Danio rerio
Database: Alliance of Genome Resources disease annotations
Description: An organic acidemia that involves an accumulation of methylmalonic acid in the blood.
Identifier: DOID:14749
Synonyms: isolated methylmalonic acidemia; methylmalonic aciduria; methylmalonicaciduria due to methylmalonic CoA mutase deficiency
Parent terms: is a organic acidemia
Child terms with annotated genes: methylmalonic aciduria due to methylmalonyl-CoA mutase deficiency (1); methylmalonic acidemia cblA type (1); methylmalonic acidemia cblB type (1); Methylmalonic Aciduria and Homocystinuria (9)
Evidence codes: IEA electronic annotation; TAS traceable author statement

Associated genes (5):
- mcee (methylmalonyl CoA epimerase): implicated via orthology, IEA based on mce-1 (Cel)
- mmaa (metabolism of cobalamin associated A): implicated via orthology, IEA based on mmaa-1 (Cel)
- mmadhca (metabolism of cobalamin associated Da): implicated via orthology, IEA based on MMADHC (Hsa)
- mmadhcb (metabolism of cobalamin associated Db): implicated via orthology, IEA based on MMADHC (Hsa)
- mmut (methylmalonyl CoA mutase): implicated, TAS (zh602) PMID:32080200 | implicated via orthology, IEA based on mmcm-1 (Cel)

Further genes annotated to more specific terms (8):
hcfc1a hcfc1b lmbrd1 mmab mmachc mtr prdx1 thap11
